positive regulation of double-strand break repair via nonhomologous end joining
Gallus gallus, Gene Ontology annotations

Any process that activates or increases the frequency, rate or extent of double-strand break repair via nonhomologous end joining.

Identifier: GO:2001034
Synonyms: positive regulation of NHEJ
Parent terms: is a positive regulation of double-strand break repair; is a regulation of double-strand break repair via nonhomologous end joining
Regulates: positively regulates double-strand break repair via nonhomologous end joining
Aspect: biological process
Evidence codes: IBA biological aspect of ancestor; IEA electronic annotation; IMP mutant phenotype

Genes annotated directly (2):
- RIF1 (replication timing regulatory factor 1): involved in, IMP PMID:23333306; IEA
- SHLD3 (shieldin complex subunit 3): involved in, IBA; IEA

Genes annotated directly: involved in, IEA (5):
- SHLD2 (shieldin complex subunit 2)
- PARP3 (poly(ADP-ribose) polymerase family member 3)
- PRKDC (protein kinase, DNA-activated, catalytic polypeptide)
- SMCHD1 (structural maintenance of chromosomes flexible hinge domain containing 1)
- KMT5B (lysine methyltransferase 5B)
